# Type 2 diabetes

Organism: Homo sapiens
Source: Harmonizome dataset GWAS Catalog SNP-Phenotype Associations
Set type: phenotype
Association: gene-phenotype associations by manual GWAS curation
Measurement: genetic association by data aggregation from genome-wide association and other genetic association studies

disease cluster belonging to disease group metabolic (Genetic Association Database)

Genes (74):
- TCF7L2 (transcription factor 7 like 2)
- KCNQ1 (potassium voltage-gated channel subfamily Q member 1)
- CDKAL1 (CDKAL1 threonylcarbamoyladenosine tRNA methylthiotransferase)
- ARAP1 (ArfGAP with RhoGAP domain, ankyrin repeat and PH domain 1)
- FTO (FTO alpha-ketoglutarate dependent dioxygenase)
- MAEA (macrophage erythroblast attacher, E3 ubiquitin ligase)
- LOC646736 (uncharacterized LOC646736)
- IGF2BP2 (insulin like growth factor 2 mRNA binding protein 2)
- SLC30A8 (solute carrier family 30 member 8)
- SLC16A11 (solute carrier family 16 member 11)
- GLIS3 (GLIS family zinc finger 3)
- JAZF1 (JAZF zinc finger 1)
- LOC101928423
- SLC16A13 (solute carrier family 16 member 13)
- ZBED3-AS1 (ZBED3 antisense RNA 1)
- HMG20A (high mobility group 20A)
- HNF1B (HNF1 homeobox B)
- KCNJ11 (potassium inwardly rectifying channel subfamily J member 11)
- ZMIZ1 (zinc finger MIZ-type containing 1)
- ZFAND3 (zinc finger AN1-type containing 3)
- GPSM1 (G protein signaling modulator 1)
- HNF4A (hepatocyte nuclear factor 4 alpha)
- PPARG (peroxisome proliferator activated receptor gamma)
- PTPRD (protein tyrosine phosphatase receptor type D)
- THADA (THADA armadillo repeat containing)
- WFS1 (wolframin ER transmembrane glycoprotein)
- CCNQ (cyclin Q)
- SRR (serine racemase)
- POU5F1 (POU class 5 homeobox 1)
- RPSAP52 (ribosomal protein SA pseudogene 52)
- FAF1 (Fas associated factor 1)
- RASGRP1 (RAS guanyl releasing protein 1)
- GRK5 (G protein-coupled receptor kinase 5)
- ARL15 (ARF like GTPase 15)
- UBE2E2 (ubiquitin conjugating enzyme E2 E2)
- LAMA1 (laminin subunit alpha 1)
- MPHOSPH9 (M-phase phosphoprotein 9)
- ADAMTS9-AS2 (ADAMTS9 antisense RNA 2)
- PEPD (peptidase D)
- OASL (2'-5'-oligoadenylate synthetase like)
- ADCY5 (adenylate cyclase 5)
- SGCG (sarcoglycan gamma)
- SDHAF4 (succinate dehydrogenase complex assembly factor 4)
- ST6GAL1 (ST6 beta-galactoside alpha-2,6-sialyltransferase 1)
- RBMS1 (RNA binding motif single stranded interacting protein 1)
- VPS26A (VPS26 retromer complex component A)
- NOTCH2 (notch receptor 2)
- DNER (delta/notch like EGF repeat containing)
- MTNR1B (melatonin receptor 1B)
- RNF6 (ring finger protein 6)
- CMIP (c-Maf inducing protein)
- DGKB (diacylglycerol kinase beta)
- VPS33B (VPS33B late endosome and lysosome associated)
- CDKN2B-AS1 (CDKN2B and CDKN2A antisense cis and trans regulatory RNA 1)
- GABRA4 (gamma-aminobutyric acid type A receptor subunit alpha4)
- RHOU (ras homolog family member U)
- PCBD2 (pterin-4 alpha-carbinolamine dehydratase 2)
- PROX1-AS1 (PROX1 antisense RNA 1)
- LOC101927502
- DCDC2C (doublecortin domain containing 2C)
- PALM2AKAP2 (PALM2 and AKAP2 fusion)
- TGFBR3 (transforming growth factor beta receptor 3)
- HNF1A (HNF1 homeobox A)
- SYK (spleen associated tyrosine kinase)
- TCERG1L (transcription elongation regulator 1 like)
- ACHE (acetylcholinesterase (Yt blood group))
- CR2 (complement C3d receptor 2)
- PEX5L (peroxisomal biogenesis factor 5 like)
- HIGD1C (HIG1 hypoxia inducible domain family member 1C)
- CRHR2 (corticotropin releasing hormone receptor 2)
- LINGO2 (leucine rich repeat and Ig domain containing 2)
- PLS1 (plastin 1)
- ACP7 (acid phosphatase 7, tartrate resistant (putative))
- MARCHF1 (membrane associated ring-CH-type finger 1)

Link: https://www.ebi.ac.uk/gwas/search?query=Type 2 diabetes
